# intracellular sphingolipid homeostasis

Organism: Rattus norvegicus
Source: Gene Ontology annotations
Aspect: biological process
Evidence codes: IBA biological aspect of ancestor; ISO sequence orthology

A homeostatic process involved in the maintenance of a steady state level of sphingolipids within a cell.

Genes annotated directly (5):
- Ormdl3 (ORMDL sphingolipid biosynthesis regulator 3): involved in, IBA
- Rtn4 (reticulon 4): involved in, ISO
- Abca2 (ATP binding cassette subfamily A member 2): involved in, ISO
- Ormdl2 (ORMDL sphingolipid biosynthesis regulator 2): involved in, IBA
- Atg7 (autophagy related 7): acts upstream of or within, ISO

Identifier: GO:0090156
Synonyms: cellular sphingolipid homeostasis
Parent terms: is a intracellular chemical homeostasis; is a lipid homeostasis
